Set: Short Sperm Flagellum MP:0009239
Species: Mus musculus
Database: Enrichr library MGI Mammalian Phenotype Level 4 2024
Set type: genes associated with a phenotype
Resource: http://www.informatics.jax.org/

Genes (43):
Adgb, Agbl5, Akap3, Arl2bp, Armc2, Atat1, Cabcoco1, Cadm1, Cep78, Cetn1, Cfap119, Cfap206, Cfap43, Cfap44, Cfap57, Cfap65, Cfap69, Cfap70, Dnaaf6, Dnah10, Dnah2, Dnah8, Dnhd1, Drc1, Drc7,
Hipk4, Hoatz, Ing2, Iqcg, Kcng4, Krt19, Lrguk, Lrrc46, Lztfl1, Mns1, Mtmr14, Pms2, Poc1b, Rabl2, Spag17, Spag6, Ttc21a, Ttll1
